# chromosome

Organism: Nakaseomyces glabratus CBS 138
Source: Gene Ontology annotations
Aspect: cellular component
Evidence codes: IEA electronic annotation

A structure composed of a very long molecule of DNA and associated proteins (e.g. histones) that carries hereditary information.

Genes annotated directly: located in, IEA (8):
CAGL0F02079g, CAGL0L12188g, SET2, CAGL0H02805g, CAGL0C02783g, CAGL0E02431g, CAGL0D05258g, CAGL0J11660g

Further genes annotated to more specific terms (195):
YPK2, RPD3, CAGL0L01397g, CAGL0M11924g, CAGL0J06424g, CAGL0H10318g, CAGL0D00814g, HST2, CAGL0M03993g, CSE4, CAGL0I04224g, CAGL0M00990g, CAGL0G09801g, CAGL0I02222g, CAGL0L09471g, CAGL0H00616g, CAGL0C02629g, CAGL0H07205g, CAGL0J04444g, CAGL0J01089g, CAGL0M05423g, HTZ1, CAGL0M11220g, GLC7, CAGL0E06182g,
TBF1, CAGL0L04290g, IPI1, CAGL0J02200g, CAGL0K05071g, CAGL0D01738g, CAGL0K01331g, CAGL0J10516g, CAGL0J00869g, CAGL0E05588g, CAGL0E02585g, CAGL0J07458g, ANC1, CAGL0L00363g, CAGL0H04411g, CAGL0M11286g, CAGL0D02684g, SWI6, CAGL0K11506g, CAGL0J07216g, HHF1, SNF5, TOP2, CAGL0M00198g, CAGL0K09526g,
SNF2, SIN3, CAGL0I05258g, RPB2, CAGL0H07535g, RFA1, CAGL0G06666g, CAGL0K11440g, CAGL0L01199g, CAGL0H02849g, RPB1, CAGL0J08250g, CAGL0C01485g, CAGL0K09746g, HOS2, SPT7, SGF73, CAGL0A00825g, INO80, CAGL0A03432g, CAGL0A02695g, HHF3, CAGL0C00473g, CBF3D, CAGL0B03707g,
CAGL0C04389g, CAGL0F05797g, CAGL0D02002g, CAGL0J08030g, CAGL0L04774g, CAGL0M09295g, CAGL0J08008g, CAGL0J02420g, CAGL0D01012g, CAGL0B04785g, TUP11, CAGL0D02816g, CEP3, IPI3, CKA2, ADA2, CAGL0E05720g, CAGL0I04884g, CAGL0J07722g, CAGL0F06479g, CAGL0K06325g, CAGL0J01507g, RAD6, CAGL0D04862g, CAGL0I01584g,
AP1, CAGL0H10230g, CAGL0B02673g, CAGL0M02783g, CAGL0H01243g, YKU70, CTF13, CAGL0D04268g, CAGL0I05544g, HST1, CAGL0F07381g, CAGL0J01980g, CAGL0D04620g, CAGL0E01551g, NUF2, CAGL0L09625g, CAGL0F05621g, HOG1, CAGL0I08371g, CAGL0M03201g, CAGL0I08349g, HHT3, CAGL0L03586g, CAGL0K00605g, CAGL0J11638g,
CAGL0F02959g, ADA3, CAGL0I07029g, CAGL0M10373g, CAGL0J06512g, SPT8, SKN7, LIG4, CAGL0L11198g, CAGL0L12650g, CAGL0F08569g, CAGL0I09064g, CAGL0G08470g, CAGL0D03080g, MIF2, CAGL0J04246g, CAGL0E00473g, SET4, HDA1, CAGL0M00874g, CAGL0G09317g, HHT2, CAGL0J03696g, CAGL0I08899g, CAGL0L02849g,
CAGL0C03047g, CAGL0D02244g, CAGL0D05786g, PST2, CAGL0M09559g, CAGL0B04609g, CAGL0I09504g, CAGL0K05731g, PPH21, CAGL0F00495g, CAGL0H03553g, BRE1, CAGL0D02596g, NDC10, CAGL0L11660g, CAGL0L03025g, CAGL0M11550g, CAGL0A04807g, CAGL0L08844g, CAGL0C04433g, CAGL0M07898g, CAGL0H03751g, CAGL0F01397g, HHT1, GCN5,
HHF2, RAD50, CAGL0L07348g, CAGL0K02431g, CDC48, CAGL0K06941g, CAGL0C04411g, KAR3, CAGL0L09823g, CAGL0L03410g, CAGL0L09042g, CAGL0K02343g, CAGL0C03135g, CAGL0D01716g, CAGL0H06281g, CAGL0J06248g, CAGL0M04081g, CAGL0K11374g, CAGL0J04180g, REC8

Identifier: GO:0005694
Parent terms: is a intracellular membraneless organelle
Child terms with annotated genes: nuclear chromosome (28); mitochondrial chromosome (1); chromatin (139); condensed chromosome (20); origin recognition complex (4); replication fork (6); cohesin complex (3); Ctf18 RFC-like complex (1); Elg1 RFC-like complex (1); site of DNA damage (29); chromosomal region (59)
